Organism: Homo sapiens
Source: Human Phenotype Ontology gene annotations

Genes with this phenotype in their diseases (1):
- ARSA (arylsulfatase A): metachromatic leukodystrophy, juvenile form (OMIM:250100)

Phenotype: Impaired cerebroside sulfate hydrolysis
Reduced hydrolysis (splitting of a bond and the addition of the hydrogen anion of water) of the sulfuric ester linkage in the molecule of cerebroside sulfate, possibly leading to accumuation of cerebroside sulfate.
Identifier: HP:0034687
Parent terms: is a Abnormal cellular physiology
